Homo sapiens neanderthalensis: curated Gene Ontology annotations
Source: UniProt-GOA
Evidence codes: EXP inferred from experiment; ISS sequence or structural similarity

hormone activity (molecular function, GO:0005179)
- BGLAP (Osteocalcin): enables, ISS

structural constituent of bone (molecular function, GO:0008147)
- BGLAP: enables, ISS

brain development (biological process, GO:0007420)
- BGLAP: involved in, ISS

cellular response to insulin stimulus (biological process, GO:0032869)
- BGLAP: involved in, ISS

cognition (biological process, GO:0050890)
- BGLAP: involved in, ISS

glucose homeostasis (biological process, GO:0042593)
- BGLAP: involved in, ISS

learning or memory (biological process, GO:0007611)
- BGLAP: involved in, ISS

negative regulation of bone development (biological process, GO:1903011)
- BGLAP: involved in, ISS

positive regulation of neurotransmitter secretion (biological process, GO:0001956)
- BGLAP: involved in, ISS

regulation of testosterone biosynthetic process (biological process, GO:2000224)
- BGLAP: involved in, ISS

type B pancreatic cell proliferation (biological process, GO:0044342)
- BGLAP: involved in, ISS

extracellular region (cellular component, GO:0005576)
- BGLAP: located in, EXP PMID:15753298
